Gene list: regulation of PERK-mediated unfolded protein response
Species: Homo sapiens
Database: Harmonizome dataset GO Biological Process Annotations 2023
Link: http://amigo.geneontology.org/amigo/term/GO_1903897
Set type: biological process
Association: gene-biological process associations from curated gene annotations
Measurement: association by literature curation

Genes (10):
- NCK1 (NCK adaptor protein 1)
- PPP1R15B (protein phosphatase 1 regulatory subunit 15B)
- HSPA5 (heat shock protein family A (Hsp70) member 5)
- BOK (BCL2 family apoptosis regulator BOK)
- AGR2 (anterior gradient 2, protein disulphide isomerase family member)
- NCK2 (NCK adaptor protein 2)
- TMEM33 (transmembrane protein 33)
- PPP1R15A (protein phosphatase 1 regulatory subunit 15A)
- ABCA7 (ATP binding cassette subfamily A member 7)
- PTPN1 (protein tyrosine phosphatase non-receptor type 1)
